Organism: Homo sapiens
Source: Rat Genome Database disease ontology annotations
Further genes annotated only to more specific terms: 1920
Evidence codes: EXP inferred from experiment; IAGP association of genotype and phenotype; IEP expression pattern; ISO sequence orthology; ISS sequence or structural similarity

Genes annotated directly (16):
- CCL7 (C-C motif chemokine ligand 7): IEP PMID:18579545
- CD27 (CD27 molecule): EXP from CTD PMID:12031769
- CD46 (CD46 molecule): IEP PMID:23376460
- CD70 (CD70 molecule): EXP from CTD PMID:12031769
- CEBPB (CCAAT enhancer binding protein beta): ISS from MouseDO
- DOCK8 (dedicator of cytokinesis 8): susceptibility, IAGP PMID:25724123
- IFNAR1 (interferon alpha and beta receptor subunit 1): EXP from CTD PMID:18722370
- IFNG (interferon gamma): treatment, ISO PMID:11152653
- IL15 (interleukin 15): IEP PMID:21235417
- OAS1 (2'-5'-oligoadenylate synthetase 1): EXP from CTD PMID:15732009
- TNFRSF4 (TNF receptor superfamily member 4): EXP from CTD PMID:12031769
- TNFRSF8 (TNF receptor superfamily member 8): EXP from CTD PMID:12031769
- TNFRSF9 (TNF receptor superfamily member 9): EXP from CTD PMID:12031769
- TNFSF4 (TNF superfamily member 4): EXP from CTD PMID:12031769
- TNFSF8 (TNF superfamily member 8): EXP from CTD PMID:12031769
- TNFSF9 (TNF superfamily member 9): EXP from CTD PMID:12031769

Disease: viral infectious disease
A disease by infectious agent that results in infection, has material basis in Viruses.
Identifier: DOID:934
Synonyms: Viral Disease; viral diseases; Viral Infection; viral infections; Viral Infectious Diseases; Virus Disease
Parent terms: is a disease by infectious agent
Child terms with annotated genes: polyomavirus-associated nephropathy (1); adult T-cell leukemia/lymphoma (46); immunodeficiency 31B (1); viral pneumonia (27); hand, foot and mouth disease (2); vestibular neuronitis (1); respiratory syncytial virus infectious disease (66); viral hepatitis (219); acute disseminated encephalomyelitis (5); chronic fatigue syndrome (15); viral exanthem (1); DNA Virus Infections (283); Viral Myocarditis (27); Viral Skin Diseases (100); Opportunistic Infections (99); RNA Virus Infections (1736); Central Nervous System Viral Diseases (84); Sexually Transmitted Diseases (241); Slow Virus Diseases (52); Interferon Gamma, Receptor 1, Deficiency (2); Tumor Virus Infections (107); Viral Eye Infections (27); Viral Bronchiolitis (45); Arbovirus Infections (59); Viremia (5)
